neurodegeneration with brain iron accumulation
Drosophila melanogaster, Alliance of Genome Resources disease annotations

A neurodegenerative disease characterized by progressive iron accumulation in the basal ganglia and other regions of the brain, resulting in extrapyramidal movements, such as parkinsonism and dystonia.

Identifier: DOID:0110734
Synonyms: NBIA; neurodegeneration with brain iron accumulation (NBIA)
Parent terms: is a neurodegenerative disease; is a iron metabolism disease; is a neuroaxonal dystrophy
Child terms with annotated genes: neurodegeneration with brain iron accumulation 2A (1); neurodegeneration with brain iron accumulation 2B (1); neurodegeneration with brain iron accumulation 3 (1); neurodegeneration with brain iron accumulation 4 (2); neurodegeneration with brain iron accumulation 5 (2); neurodegeneration with brain iron accumulation 6 (2); pantothenate kinase-associated neurodegeneration (1)
Evidence codes: IEA electronic annotation

Associated genes (7):
- CG5122 (uncharacterized protein): implicated via orthology, IEA based on CRAT (Hsa)
- CG5265 (uncharacterized protein): implicated via orthology, IEA based on CRAT (Hsa)
- CRAT (Carnitine O-Acetyl-Transferase): implicated via orthology, IEA based on CRAT (Hsa)
- Fer3HCH (Ferritin 3 heavy chain homologue): implicated via orthology, IEA based on FTH1 (Hsa)
- ND-ACP (NADH dehydrogenase (ubiquinone) acyl carrier protein): implicated, CEC (P{TRiP.HM05206}unspecified) PMID:31701655
- Ppcdc (Phosphopantothenoylcysteine decarboxylase): implicated, CEC (P{KK109377}unspecified) PMID:31701655
- Reps (RALBP1 associated Eps domain containing): implicated via orthology, IEA based on REPS1 (Hsa)

Further genes annotated to more specific terms (8):
- Dpck (Dephospho-CoA kinase)
- Atg18b (Autophagy-related 18b)
- fbl (fumble)
- Atg18a (Autophagy-related 18a)
- iPLA2-VIA (calcium-independent phospholipase A2 VIA)
- Nazo (nazo)
- CG3740 (uncharacterized protein)
- Ppat-Dpck (Bifunctional Phosphopantetheine adenylyltransferase - Dephospho-CoA kinase)
